ZNF770 (zinc finger protein 770)
Homo sapiens, ChEA3 tissue library, lymphatic

Content: genes co-expressed with the factor in samples of this tissue

Co-expressed genes (299):
DTWD2 TRIM23 ZNF782 AC073052.1 ZNF614 AKAP10 DDI2 NUP58 NHLRC2 CPEB3 CEP76 CDKL1 DDX20 SFT2D3 C2orf69 TRAPPC8 CASP14 ZNF510 ZBTB26 FAM74A4 MYL10 MED23 ENTPD7 ZNF484 ZNF20
ZNF776 CSTL1 ZNF112 KCNG4 INVS NPHP1 CRNKL1 ATR ZNF514 SNURF AKAP11 CWC22 DISP1 C15orf62 SLC35D4 AASDH ZNF14 HSP90AB3P PDILT RP11-216N14.7 HNRNPA3P6 TRIP11 ADAM3A TMEM170A ZNF354C
C20orf144 MRO RP11-228M15.1 NPM1P39 BAG4 POLN PPM1E PRRG2 TGIF2-RAB5IF THRAP3P1 SACS STMN1P1 TTC23L MORF4L1P1 RPL36AP48 ZNF835 BUD13P1 MEMO1P1 C17orf67 ASB16 RP11-117N2.2 PSPN GIGYF2 DNAAF8 PCNX4
JHY SIKE1 ZNF829 AC068522.4 CRIPTOP5 ZNF419 CTBP2P8 MAK16 RP11-397G5.2 LYSMD3 PRR14L SAMD8 NAA30 RNF6 CTC-329H14.1 RP11-540D14.8 TBC1D12 FTH1P10 RP11-329A14.1 RPL26P19 MPRIPP1 CTD-2561J22.3 PPP1R26P1 MLANA RP11-46A10.6
SLC9B1 CBX3P9 RP11-100N21.1 RPL13AP25 RP11-536C10.12 INTS13 CBX3P1 RP11-548H18.2 FADS6 DNAJC24 ZFYVE9P1 RP13-383K5.4 RP11-261C10.8 KRT8P31 RP11-326E7.1 FTH1P11 FABP5P11 HK2P1 VDAC1P4 POLR2CP1 RP11-548K23.11 RP11-618P17.4 IGHV1OR15-3 RP11-526A4.1 RGPD8
MORN3 RP11-80H18.3 ZNF208 H2BC19P TBC1D3JP PSMD5 FTH1P20 TCEAL6 ZNF528 OR14K1 PRDM10 GPR22 UNC93B3 DDX6 NAP1L1P2 PUDPP2 TRAPPC6B RP11-472B18.1 FTH1P12 FBXL4 ACSBG2 RP4-635A23.4 ZBED6 ZBTB43 EXOC5
SLC26A2 ZNF786 TBX19 YTHDC2 IGHV3-62 ZNF281 LNX2 IREB2 NUDT19 RP11-32B5.1 CPSF2 ATP11B OMA1 PPID SLC39A9 PRP4K PIH1D2 ZNF841 RALYL RCOR1 RBM48 CEP350 ATE1 USP42 RANBP2
ZBTB24 GDAP2 RUFY2 TMEM41B SLF2 CLHC1 WDR44 SUPT16H RC3H2 CAAP1 IGKV3-7 PRPF40A DNAJB14 SWT1 ATP8B5P GCC1 EPS15 UHMK1 SRR ATP6V1C1 INIP LIN7C TRNT1 CAPS2 MS4A6E
VCPIP1 QTRT2 AC127070.1 G3BP1 FHIP2A KLHL8 ZNF740 TMEM106A OPA1 MTMR6 WDCP INTS6 C1orf216 MED31 RP11-887P2.3 RNLS ZBTB11 DMC1 ZNF507 DCP2 DENND4A EIF3FP3 ATMIN C5orf63 SLC25A53
WDR36 NEDD1 DIP2B FOXN2 ZBTB34 ZNF324B TUBBP2 RP11-255H23.2 ALG11 RBBP5 ZBTB33 FNDC3A POGLUT1 HEATR6 RBM12 CEP162 PMP2 NSMAF DAPP1 NSFP1 PLEKHD1 ZNF644 TOPORS RNF216P1 CMTR2
SETX ARFGEF1 ACYP1 ASCC3 ZNF480 SGK3 SOAT1 SPP2 RNF170 EEF1A1P30 ZNF799 RSF1 MEGF10 PHLPP2 ZNF85 PIGN RAD51D MGA RP11-490H24.5 MBTD1 U47924.6 C2orf42 NUP153 CTD-2026D20.3 TRAPPC2
ABHD17C PAQR8 MR1 TM2D1 TRMT1L WASF4P ADAMTS20 PDS5A ERBIN DOP1A HEATR5B WDSUB1 AGTPBP1 GEMIN2 ZNF268 ZNF780A LRFN1 MAPK8 PCBD2 TMTC3 ZNF17 C1orf74 LTN1 KLHL9
